Set: GOMF_GUANYL_NUCLEOTIDE_EXCHANGE_FACTOR_ACTIVATOR_ACTIVITY
Species: Homo sapiens
Database: MSigDB 2026.2.Hs, GO molecular function
Description: guanyl nucleotide exchange factor activator activity
Exact source: GO:0160124

Members (7):
ATP6AP1 ATP6V0C ATP6V0D1 ATP6V1A ATP6V1D ATP6V1E1 ELMO1
